Organism: Mus musculus
Source: Gene Ontology annotations
Aspect: biological process
Evidence codes: IBA biological aspect of ancestor; IDA direct assay; IEA electronic annotation; IMP mutant phenotype; ISO sequence orthology; ISS sequence or structural similarity

Genes annotated directly (12):
- Adar (adenosine deaminase, RNA-specific): involved in, ISS; IEA; ISO
- Bst2 (bone marrow stromal cell antigen 2): involved in, IDA PMID:22284121
- Eif2ak2 (eukaryotic translation initiation factor 2-alpha kinase 2): involved in, ISS; IEA; ISO
- Ifitm1 (interferon induced transmembrane protein 1): involved in, ISS; IBA
- Ifitm2 (interferon induced transmembrane protein 2): involved in, IBA
- Ifitm3 (interferon induced transmembrane protein 3): involved in, IBA; ISO
- Ifitm6 (interferon induced transmembrane protein 6): involved in, IBA; ISO
- Ifitm7 (interferon induced transmembrane protein 7): involved in, IBA; ISO
- Ifnar2 (interferon (alpha and beta) receptor 2): involved in, ISS; ISO
- Lamp3 (lysosomal-associated membrane protein 3): involved in, ISO
- Plscr1 (phospholipid scramblase 1): involved in, IMP PMID:15308695
- Tgtp1 (T cell specific GTPase 1): acts upstream of or within, IDA PMID:9725230

Further genes annotated to more specific terms (21):
Ifit1bl1 Ro60 Myc Ifit1bl2 Oas1f Oas1d Traf3ip3 Ifnar1 Oas1e Ifi204 Axl Star Oas1h Oas1a Tpr Gas6 Pde12 Oas1c Gata3 Ifit1 Ifit2

GO term: response to interferon-alpha
Any process that results in a change in state or activity of a cell or an organism (in terms of movement, secretion, enzyme production, gene expression, etc.) as a result of an interferon-alpha stimulus. Interferon-alpha is a type I interferon.
Identifier: GO:0035455
Synonyms: response to leukocyte interferon; response to lymphoblast interferon; response to lymphoblastoid interferon
Parent terms: is a response to cytokine
Child terms with annotated genes: cellular response to interferon-alpha (21)
